positive regulation of cellular biosynthetic process
Homo sapiens, Harmonizome dataset GO Biological Process Annotations 2015

Any process that activates or increases the frequency, rate or extent of the chemical reactions and pathways resulting in the formation of substances, carried out by individual cells. (Gene Ontology, GO_0031328)

Link: http://amigo.geneontology.org/amigo/term/GO:0031328
Set type: biological process

Genes (1524):
AAMDC, AATF, ABCA1, ABHD14B, ABLIM1, ABLIM2, ABLIM3, ABRA, ACD, ACR, ACSL3, ACSL6, ACVR1, ACVR1B, ACVRL1, ADCY7, ADCYAP1, ADCYAP1R1, ADIRF, ADM, ADORA2A, ADORA2B, ADORA3, ADRB1, ADRB2,
ADRB3, AFAP1L2, AFF1, AGO1, AGO2, AGRN, AGT, AGTR2, AGXT2, AHI1, AHR, AHRR, AICDA, AIF1, AIRE, AJUBA, AKAP12, AKAP5, AKIRIN2, AKNA, AKT1, AKT2, ALX1, ALX4, ALYREF,
ANKAR, ANKRD1, ANKRD49, ANXA1, APBB1, APOA1, APOA2, APOA5, APOBEC1, APOC2, APOE, APP, AR, AREG, ARF4, ARFGEF1, ARHGEF11, ARHGEF2, ARID1A, ARID1B, ARID3A, ARID3B, ARID3C, ARID4A, ARID4B,
ARID5A, ARMCX3, ARNT, ARNT2, ARPP19, ARRB1, ARRB2, ASCL1, ASF1A, ASH1L, ASH2L, ASS1, ASXL1, ASXL2, ATAD2, ATAD2B, ATF1, ATF2, ATF3, ATF4, ATF5, ATF6, ATF6B, ATF7IP, ATMIN,
ATOH1, ATRX, ATXN1, ATXN7, ATXN7L3, AVP, AVPR1A, AVPR2, AXIN1, AZU1, BACH1, BAMBI, BARHL1, BARHL2, BARX2, BAZ1B, BCAS3, BCL10, BCL11B, BCL2L12, BCL3, BCL9, BCL9L, BCLAF1, BEX1,
BHLHA15, BLM, BLOC1S2, BMAL1, BMAL2, BMP10, BMP15, BMP2, BMP3, BMP4, BMP5, BMP6, BMP7, BMPR1A, BOLL, BPTF, BRCA1, BRCA2, BRD4, BRD7, BRDT, BRPF1, BSX, BTG2, BTRC,
C1QBP, C1QTNF2, CACYBP, CALCA, CALCOCO1, CALCR, CALCRL, CALR, CAMK1, CAMK4, CAMKK2, CAMTA2, CAND1, CAND2, CAP1, CAP2, CAPN3, CAPRIN2, CARD11, CARF, CASK, CAVIN4, CBFA2T2, CBFA2T3, CBFB,
CCDC62, CCL19, CCL20, CCL21, CCL5, CCN1, CCNA2, CCNC, CCNE1, CCNH, CCNT1, CCNT2, CCR2, CCR7, CD276, CD28, CD38, CD3D, CD3E, CD4, CD40, CD80, CD86, CDC42, CDC7,
CDC73, CDH1, CDH13, CDH3, CDK1, CDK2, CDK4, CDK5RAP2, CDK5RAP3, CDK7, CDK8, CDK9, CDKN1C, CDKN2B, CDON, CDX1, CDX2, CDX4, CEBPA, CEBPB, CEBPD, CEBPE, CEBPG, CEBPZ, CELA1,
CENPK, CEP290, CGA, CHD1, CHD6, CHD8, CHEK1, CHEK2, CHP1, CHP2, CHRM1, CHRM2, CHRM3, CHRM4, CHRM5, CHUK, CHURC1, CHURC1-FNTB, CIITA, CIRBP, CITED1, CITED2, CITED4, CKAP2, CLOCK,
CLU, CNBP, CNEP1R1, CNOT7, COA3, COL1A1, COPS5, CPEB3, CREB1, CREB3, CREB3L1, CREB3L2, CREB3L3, CREB3L4, CREB5, CREBBP, CREBL2, CREM, CRH, CRHR1, CRIPTO, CRLF3, CRTC1, CRTC2, CRTC3,
CRX, CSF2, CSF3, CSRNP1, CSRNP2, CSRNP3, CSRP3, CTBP2, CTC1, CTCF, CTCFL, CTDNEP1, CTDP1, CTNNB1, CTR9, CUX1, CXCL10, CXXC1, CYP17A1, CYTL1, DAB2, DAB2IP, DAZ1, DAZL, DBF4B,
DBP, DCAF6, DDAH1, DDAH2, DDIT3, DDN, DDX17, DDX39B, DDX3X, DDX41, DDX5, DEAF1, DHX33, DHX36, DLL1, DLX2, DLX3, DLX5, DMRT1, DNA2, DNAJC2, DNM2, DRD1, DRD2, DRD3,
DRD4, DRD5, DVL1, DVL2, DVL3, DYRK1B, DYRK2, E2F1, E2F3, E2F4, E2F5, E2F7, E2F8, EAF2, EAPP, EBF1, EBF2, EBF3, EBI3, EDF1, EDN1, EDNRA, EEF2, EGF, EGFR,
EGR1, EGR2, EHF, EIF2A, EIF2AK3, EIF2B5, EIF4A3, EIF5A, EIF5A2, EIF5AL1, ELANE, ELAVL1, ELF1, ELF2, ELF3, ELF4, ELF5, ELK1, ELK3, ELL, ELL3, ELOA, ELOB, ELOC, EN1,
EN2, ENY2, EOMES, EP300, EPAS1, EPC1, EPCAM, EPM2AIP1, EPO, ERBB2, ERBB4, ERCC2, ERCC3, ERCC6, EREG, ESR1, ESRRA, ESRRB, ESRRG, ETS1, ETS2, ETV1, ETV2, ETV4, ETV5,
ETV6, EVX1, EYA1, F2R, F2RL1, FABP3, FADD, FAM170A, FBXW11, FCER1A, FEV, FEZF1, FEZF2, FGF1, FGF10, FGF2, FGF23, FGF4, FGFR2, FGFR4, FHL2, FHL5, FHOD1, FLCN, FLI1,
FOS, FOSL1, FOXA1, FOXA2, FOXA3, FOXC1, FOXC2, FOXD1, FOXD3, FOXE1, FOXF1, FOXF2, FOXH1, FOXI1, FOXJ1, FOXJ2, FOXK1, FOXK2, FOXL2, FOXM1, FOXN4, FOXO1, FOXO3, FOXO4, FOXP3,
FSHB, FSHR, FSTL3, FUBP1, FUBP3, FZD1, FZD2, FZD4, FZD5, FZD7, FZD8, GABPA, GABPB1, GABPB2, GAL, GALR1, GALR2, GALR3, GATA1, GATA2, GATA3, GATA4, GATA5, GATA6, GCG,
GCK, GCM1, GDF2, GDF6, GDF7, GDNF, GHRH, GHRHR, GIPR, GLI1, GLI2, GLI3, GLIS1, GLIS2, GLIS3, GLMN, GLMP, GLP1R, GNAL, GNL3, GPBP1, GPBP1L1, GPER1, GPLD1, GPR161,
GPR21, GPR52, GPR65, GREM1, GRHL1, GRHL2, GRHL3, GRIN1, GRIP1, GSK3A, GSK3B, GSX1, GTF2A2, GTF2F1, GTF2F2, GTF2H1, GTF2H3, GTF2H4, GUCA1A, GUCA1B, GUCA1C, GUCA2A, GUCA2B, GUCY1A1, GUCY1A2,
GUF1, H2AZ1, HAND1, HAND2, HAS3, HAX1, HBB, HCFC1, HDAC1, HDAC2, HDAC3, HDAC4, HDAC5, HDGFL1, HEATR1, HELT, HELZ2, HES1, HES3, HES5, HEXB, HEY1, HEY2, HEYL, HGF,
HHEX, HIF1A, HINFP, HIPK2, HIVEP3, HJV, HMBOX1, HMGA1, HMGA2, HMGB1, HMGB2, HMGN1, HMGN5, HMOX1, HNF1A, HNF1B, HNF4A, HNF4G, HNRNPAB, HNRNPD, HNRNPK, HOXA1, HOXA10, HOXA11, HOXA13,
HOXA2, HOXA5, HOXA7, HOXB1, HOXB4, HOXB5, HOXB9, HOXC11, HOXC13, HOXD10, HOXD13, HOXD8, HOXD9, HPN, HRAS, HRH1, HRH2, HRH3, HRH4, HSF1, HSF2, HSF4, HSP90AA1, HSP90AB1, HSPA5,
HSPB1, HTR2A, HTR2B, HTR2C, HTR4, HYAL2, ICAM1, ICE1, ICE2, ID2, ID4, IFI16, IFNB1, IFNG, IFNL1, IFT74, IGBP1, IGF1, IGF1R, IGF2, IHH, IKBKB, IKBKG, IKZF1, IKZF2,
IKZF4, IL10, IL11, IL12B, IL17A, IL17F, IL1A, IL1B, IL2, IL21, IL23A, IL25, IL26, IL27, IL3, IL31RA, IL33, IL4, IL5, IL6, IL9, ILF2, ILF3, ILK, IMP3,
ING1, ING2, ING5, INHBA, INO80, INPP5K, INS, INSIG1, INSIG2, INSL3, INSR, IRAK1, IRF1, IRF2, IRF2BPL, IRF4, IRF5, IRF6, IRF7, IRF8, IRS1, IRS2, ISL1, ITGA2, ITGA6,
ITGA8, ITGB1BP1, ITGB2, JADE1, JAG1, JAK2, JAK3, JUN, JUNB, JUND, JUP, KAT2A, KAT2B, KAT5, KAT6A, KAT6B, KAT8, KCTD13, KDM1A, KDM3A, KDM5A, KDM6B, KDM7A, KDM8, KHDRBS1,
KITLG, KLF1, KLF12, KLF13, KLF15, KLF2, KLF4, KLF5, KLF6, KLF7, KMT2A, KMT2B, KMT2D, KMT2E, KPNA6, KRT17, LARP1, LARP4B, LBH, LBP, LDB1, LDB2, LDLR, LEF1, LEO1,
LGR4, LHCGR, LHX1, LHX2, LHX3, LHX5, LIF, LILRB1, LIN28A, LMO1, LMO2, LMO4, LMX1B, LPIN1, LPIN2, LPIN3, LRP5, LRP6, LTB, LUM, LYL1, MAD2L2, MAF, MAFA, MAFB,
MAGED1, MAML1, MAML2, MAML3, MAMSTR, MAP2K1, MAP2K3, MAP2K4, MAP2K5, MAP3K2, MAPK1, MAPK14, MAPK3, MAPK7, MAPK9, MAPRE3, MAS1, MAVS, MAZ, MBTPS2, MC1R, MC2R, MC3R, MC4R, MC5R,
MCF2L, MCIDAS, MDFIC, MDK, MECOM, MECP2, MED1, MED10, MED12, MED12L, MED13, MED14, MED16, MED17, MED21, MED24, MED25, MED30, MED4, MED6, MEF2A, MEF2C, MEF2D, MEIS1, MEIS2,
MEIS3, MEN1, MEOX1, MEOX2, MESP1, MESP2, MET, MICAL2, MID1IP1, MITF, MIXL1, MKX, MLLT10, MLLT11, MLXIPL, MMS19, MNAT1, MORF4L2, MOSPD1, MPV17L2, MRAP, MRAP2, MRPL12, MRTFA, MRTFB,
MSGN1, MSTN, MSX1, MT3, MTA2, MTF1, MTF2, MTNR1A, MTOR, MUC1, MYB, MYBL1, MYBL2, MYC, MYCN, MYDGF, MYF5, MYF6, MYO6, MYOCD, MYOD1, MYOG, MYRF, MYSM1, MZF1,
NAA15, NAA16, NAMPT, NANOG, NAT14, NCBP1, NCBP2, NCK1, NCK2, NCOA1, NCOA2, NCOA3, NCOA4, NCOA6, NCOA7, NDP, NEK4, NELFA, NELFB, NELFCD, NELFE, NEUROD1, NEUROD2, NEUROD6, NEUROG1,
NEUROG2, NEUROG3, NF1, NFAT5, NFATC1, NFATC2, NFATC2IP, NFATC3, NFATC4, NFE2, NFE2L1, NFE2L2, NFIA, NFIB, NFIC, NFIX, NFKB1, NFKB2, NFKBIA, NFYA, NFYB, NFYC, NHLH1, NHLH2, NIBAN1,
NIF3L1, NIPBL, NKX2-1, NKX2-2, NKX2-3, NKX2-5, NKX2-8, NKX3-1, NKX6-1, NLRC5, NOBOX, NOD2, NODAL, NOG, NOL11, NOS1, NOS1AP, NOS2, NOS3, NOTCH1, NOTCH4, NOX4, NPAS2, NPAS3, NPAS4,
NPAT, NPM1, NPM2, NPNT, NPPC, NPR1, NR1D1, NR1D2, NR1H2, NR1H3, NR1H4, NR1I2, NR1I3, NR2C2, NR2E1, NR2E3, NR2F1, NR2F2, NR3C1, NR4A1, NR4A2, NR4A3, NR5A1, NR5A2, NR6A1,
NRF1, NRIP1, NRL, NSD1, NSUN4, NTF3, NTRK1, NTRK2, NUCLEOLIN, NUFIP1, NUP62, OGT, ONECUT1, ONECUT2, ONECUT3, OSM, OSR1, OSR2, OSTN, OTX1, OTX2, OVOL2, P2RX4, P2RY1, P2RY11,
PABPC1, PADI2, PAF1, PAIP1, PAK3, PAOX, PARK7, PARM1, PARP1, PASK, PATZ1, PAWR, PAX1, PAX2, PAX3, PAX5, PAX6, PAX7, PAX8, PAX9, PAXBP1, PAXIP1, PBX1, PBX2, PBX4,
PCBD1, PCBD2, PCID2, PDGFA, PDGFB, PDGFC, PDGFRA, PDGFRB, PDX1, PELP1, PER1, PF4, PFN1, PGR, PHB1, PHF2, PHF5A, PHF8, PHIP, PHOX2A, PHOX2B, PIAS1, PIAS2, PICALM, PID1,
PIK3R1, PIK3R2, PIM2, PINK1, PITX1, PITX2, PITX3, PIWIL2, PKD1, PKD2, PKNOX1, PLA2G1B, PLA2G6, PLAC8, PLAG1, PLAGL1, PLAGL2, PLCB1, PLIN5, PLSCR1, POLDIP3, POLR2A, POLR2B, POLR2C, POLR2D,
POLR2E, POLR2F, POLR2G, POLR2H, POLR2I, POLR2J, POLR2K, POLR2L, POMC, POR, POT1, POU1F1, POU2F1, POU2F2, POU2F3, POU3F1, POU3F2, POU3F3, POU4F1, POU4F2, POU4F3, POU5F1, PPARA, PPARD, PPARG,
PPARGC1A, PPARGC1B, PPM1A, PPP1R12A, PPP1R15A, PPP1R3G, PPP3CA, PPP3CB, PPP3R1, PPP4R3A, PPP4R3B, PPRC1, PRDM16, PRDM9, PRG3, PRKCA, PRKCD, PRKCQ, PRKD1, PRKD2, PRKDC, PRKN, PRMT2, PROP1, PROX1,
PRPF6, PRR16, PSEN1, PSMC5, PSMD9, PSRC1, PTF1A, PTGES2, PTGIR, PTGS2, PTH, PTH1R, PTHLH, PTK2B, PTPN2, PTX3, PUS1, PXYLP1, PYGO1, PYM1, RAC1, RAF1, RAI1, RAMP1, RAMP2,
RAN, RARA, RARB, RARG, RASL11A, RAX, RB1, RBL1, RBM15, RBM3, RBMS3, RBMX, RBMXL1, RBPJ, RBPJL, RCVRN, REL, RELA, RELB, REST, RET, RFC1, RFX3, RFX4, RFX6,
RFXANK, RFXAP, RGCC, RGMB, RHOG, RHOQ, RIGI, RIPK1, RIPK2, RLF, RLN2, RNASEL, RNF10, RNF111, RNF14, RNF187, RNF20, RNF4, RNF6, ROR2, RORA, RORC, RPRD1B, RPS27A, RPS27L,
RPS4X, RPS6KA1, RPS6KA3, RPS6KA4, RPS6KA5, RPS6KB1, RPS6KB2, RPS9, RPTOR, RREB1, RRN3, RSF1, RTF1, RTRAF, RUNDC3A, RUNX1, RUNX2, RUVBL2, RXFP2, RXRA, RXRB, RXRG, S1PR1, SAFB, SALL1,
SALL4, SAMD4A, SATB2, SBNO2, SCAP, SCARB1, SCX, SEC14L2, SENP1, SENP2, SERP1, SERPINE1, SERPINF2, SERTAD1, SERTAD2, SERTAD3, SETD3, SETSIP, SETX, SFRP1, SFRP2, SHC1, SHH, SHOX2, SIN3A,
SIRT1, SIRT2, SIRT7, SIX1, SIX2, SIX3, SIX4, SIX6, SKAP1, SKI, SKIC8, SLC11A1, SLC30A9, SLC40A1, SLC51B, SLC9A1, SMAD1, SMAD2, SMAD3, SMAD4, SMAD5, SMAD7, SMAD9, SMARCA1, SMARCA2,
SMARCA4, SMARCAD1, SMARCB1, SMARCC1, SMARCC2, SMARCD1, SMARCD3, SMO, SMYD3, SNAI1, SNCA, SNW1, SOAT1, SOD2, SOHLH1, SORBS1, SOST, SOX10, SOX11, SOX12, SOX15, SOX17, SOX18, SOX2, SOX4,
SOX5, SOX6, SOX7, SOX8, SOX9, SP1, SP100, SP3, SP7, SPAG8, SPDEF, SPEN, SPI1, SPIC, SQSTM1, SRC, SREBF1, SREBF2, SRF, SRY, SS18, SS18L1, SSBP3, SSRP1, STAT1,
STAT3, STAT4, STAT5A, STAT5B, STAT6, STING1, STK11, STK16, STN1, STOML2, SUB1, SUPT16H, SUPT3H, SUPT4H1, SUPT5H, SUPT6H, SVIP, SYK, TAAR1, TAAR2, TAAR5, TAAR6, TAAR8, TADA3, TAF1,
TAF11, TAF15, TAF1L, TAF2, TAF4, TAF7, TAF8, TAF9, TAL1, TARDBP, TASP1, TBK1, TBL1X, TBL1XR1, TBP, TBR1, TBX1, TBX19, TBX20, TBX21, TBX3, TBX5, TBX6, TBXT, TCEA1,
TCEA2, TCF12, TCF21, TCF3, TCF4, TCF7L1, TCF7L2, TEAD2, TEAD3, TEF, TERT, TESC, TET1, TET2, TET3, TFAM, TFAP2A, TFAP2B, TFAP2C, TFAP2D, TFAP2E, TFAP4, TFB2M, TFDP1, TFDP2,
TFE3, TFEB, TGFB1, TGFB1I1, TGFB3, TGFBR1, THBS1, THOC1, THOC5, THRA, THRAP3, THRB, TICAM1, TIMP2, TIRAP, TLR1, TLR2, TLR3, TLR4, TLR5, TLR6, TLR7, TLR8, TLR9, TLX1,
TNF, TNFAIP1, TNFRSF13C, TNFRSF1A, TNFRSF8, TNFSF11, TNFSF8, TNIP1, TNIP2, TNKS, TNKS2, TNNI2, TOP2A, TOPORS, TOX3, TP53, TP53BP1, TP53INP1, TP53INP2, TP63, TP73, TRAF6, TRERF1, TRIAP1, TRIM16,
TRIM24, TRIM28, TRIP4, TSC2, TSHR, TTC5, TWIST1, TXK, TYRP1, UBA52, UBB, UBC, UBE3A, UBTF, UCN, UHMK1, UHRF1, UPF3A, UPF3B, UQCC1, UQCC2, USF1, USF2, USP16, USP21,
USP22, UTF1, UTP15, VDR, VEGFA, VGLL2, VHL, VIP, VIPR2, VSX2, WAC, WBP2, WDR5, WIZ, WNT1, WNT10B, WNT11, WNT2, WNT3A, WNT4, WNT5A, WNT6, WNT7A, WRAP53, WT1,
WWOX, WWTR1, XBP1, XRCC6, YAF2, YAP1, YBX1, YBX3, YEATS4, YWHAH, ZBED3, ZBTB16, ZBTB17, ZBTB38, ZC3H8, ZEB1, ZEB2, ZFAT, ZFP90, ZFPM1, ZFPM2, ZIC1, ZIC2, ZIC3, ZKSCAN3,
ZMIZ1, ZMIZ2, ZNF148, ZNF205, ZNF268, ZNF281, ZNF287, ZNF292, ZNF326, ZNF384, ZNF398, ZNF423, ZNF462, ZNF496, ZNF516, ZNF639, ZNF711, ZNF746, ZNF750, ZP3, ZPR1, ZSCAN21, ZXDA, ZXDC
